# PMC10917925__F2

Organism: Homo sapiens
Source: Harmonizome dataset PFOCR Pathway Figure Associations 2024
Set type: pathway
Association: protein-pathway associations extracted from figures in published literature
Measurement: association by literature curation

Pathways included in the model (Pathway Figure Optical Character Recognition, )

Genes (7):
CIT, HIF1A, SRC, NRP1, PDK1, PTEN, HES1

Study: PMC10917925
Link: https://pfocr.wikipathways.org/figures/PMC10917925__F2.html
